catalepsy
Mus musculus (genes given as human orthologs), Harmonizome dataset MPO Gene-Phenotype Associations

a condition characterized by inactivity, lack of response to stimuli, and a tendency to maintain an immobile posture; the limbs tend to remain in whatever position they are placed (waxy rigidity); occurs with some psychoses, nervous system drug toxicity, and other conditions (Mammalian Phenotype Ontology, MP_0002822)

Link: http://www.informatics.jax.org/searches/Phat.cgi?id=MP:0002822
Set type: phenotype
Association: gene-phenotype associations from phenotyping studies of knockout mice
Measurement: association by various assays depending on phenotype

Genes (7):
SNCA, FAAH, CNR1, RXRG, SCN10A, DRD2, ABCB1
